negative regulation of hippo signaling
Homo sapiens, Harmonizome dataset GO Biological Process Annotations 2025

Any process that stops, prevents, or reduces the frequency, rate or extent of hippo signaling. (Gene Ontology, GO_0035331)

Link: http://amigo.geneontology.org/amigo/term/GO:0035331
Set type: biological process
Association: gene-biological process associations from curated gene annotations
Measurement: association by literature curation

Genes (24):
MOB4, AJUBA, WTIP, SLMAP, WWC1, MAPK14, PPP2R1A, STRIP1, LIMD1, MARK3, STRN3, SIRT1, MAP2K3, SIKE1, DLG5, SRC, STRN4, PPP2CA, VGLL4, VCP, WWC3, SHANK2, WWC2, DHDDS
